signaling
Sus scrofa, Gene Ontology annotations

The entirety of a process in which information is transmitted within a biological system. This process begins with an active signal and ends when a cellular response has been triggered.

Identifier: GO:0023052
Synonyms: biological signaling; signaling process; signalling
Parent terms: is a regulation of biological process
Child terms with annotated genes: signal transduction (4515); cell-cell signaling (320); extracellular matrix-cell signaling (3)
Aspect: biological process
Further genes annotated only to more specific terms: 4649
Evidence codes: IBA biological aspect of ancestor; IEA electronic annotation; ISS sequence or structural similarity

Genes annotated directly (3):
- APPL2 (adaptor protein, phosphotyrosine interacting with PH domain and leucine zipper 2): involved in, IBA
- CCL3L1 (chemokine (C-C motif) ligand 3-like 1): involved in, ISS
- TGFB2 (transforming growth factor beta 2): involved in, ISS

Genes annotated directly: involved in, IEA (26):
DLGAP4, AGRN, DLGAP1, GRM6, GRM8, CNR1, TSPAN32, FSHB, RAB11FIP2, EFNA5, EFNA2, ANG, ACVR2A, MLNR, DLGAP2, ACVR2B, NOS1, DLGAP3, CNR2, GHSR, GRM4, DLGAP5, PDGFB, GRM7, CPE,
EFNA4
